Organism: Homo sapiens
Source: Enrichr library HuBMAP ASCTplusB augmented 2022
Set type: marker genes of a cell type
Resource: https://hubmapconsortium.github.io/ccf-asct-reporter/

Genes (104):
AC255361.1, ACKR1, ACVRL1, ADAMTS5, ADGRF5, ADGRL4, AIF1L, ALDH1A1, AMOTL2, ANO2, AOX1, APLNR, AQP9, BGN, C1QA, C1QB, C1QC, C7, CALD1, CAVIN2, CCL14, CCM2L, CCN2, CD14, CD163,
CD163L1, CD34, CD36, CDH5, CLEC14A, COL12A1, COL3A1, COL4A1, COL4A2, CSF1R, DAAM2, EDNRB, EFEMP1, EGFR, EPB41L3, EPHA7, FPR1, FPR2, GASK1B, GJA5, GUCY1A2, HEPH, HGF, HK3, HSPB8,
IGF2, IL34, ITGA8, KCNIP1, KIRREL1, LAMB2, LIFR, LIMCH1, LMOD1, LYVE1, MARCO, MRGPRF, MS4A4A, MXRA5, NES, NFAM1, NKX2-3, NR2F2, OLFML2B, P2RY13, P3H2, PCDH18, PECAM1, PLVAP, PTPRH,
PTX3, RARRES2, RASL12, RBP7, ROBO4, S100A16, SDC2, SEMA3F, SERPINA5, SHANK3, SIGLEC1, SLCO2B1, SLIT2, SOX17, SPARCL1, SRPX2, STAB1, STAB2, SVEP1, TCIM, TEK, THBD, TLR8, TLX1, TM4SF1,
TM4SF18, VSIG4, VWF, YAP1

Gene list: Endothelial Cell Of artery - Spleen
